Abnormal small intestinal mucosa morphology
Homo sapiens, Human Phenotype Ontology gene annotations

A structural anomaly of the mucous lining of the small intestine.

Identifier: HP:0025129
Parent terms: is a Abnormal small intestine morphology
Child terms with annotated genes: Abnormal small intestinal villus morphology (29); Decreased small intestinal mucosa lactase level (2); Crypt hyperplasia (1); Accumulation of lipid droplets in small-bowel enterocytes (1)

Genes with this phenotype in their diseases (1):
- EPCAM (epithelial cell adhesion molecule): Congenital tufting enteropathy (ORPHA:92050, frequent)

Further genes annotated to more specific terms (31):
- ADAM17 (ADAM metallopeptidase domain 17)
- ALG3 (ALG3 alpha-1,3- mannosyltransferase)
- ALG9 (ALG9 alpha-1,2-mannosyltransferase)
- CIITA (class II major histocompatibility complex transactivator)
- DEF6 (DEF6 guanine nucleotide exchange factor)
- DGAT1 (diacylglycerol O-acyltransferase 1)
- DPYS (dihydropyrimidinase)
- FOXP3 (forkhead box P3)
- IL2RA (interleukin 2 receptor subunit alpha)
- LCT (lactase)
- LRBA (LPS responsive beige-like anchor protein)
- MCM6 (minichromosome maintenance complex component 6)
- MPI (mannose phosphate isomerase)
- MYO5B (myosin VB)
- NLRC4 (NLR family CARD domain containing 4)
- PCSK1 (proprotein convertase subtilisin/kexin type 1)
- PERCC1 (proline and glutamate rich with coiled coil 1)
- PMM2 (phosphomannomutase 2)
- PTCRA (pre T cell antigen receptor alpha)
- SAR1B (secretion associated Ras related GTPase 1B)
- SKIC2 (SKI2 subunit of superkiller complex)
- SKIC3 (SKI3 subunit of superkiller complex)
- SLC9A3 (solute carrier family 9 member A3)
- SPINK5 (serine peptidase inhibitor Kazal type 5)
- STAT1 (signal transducer and activator of transcription 1)
- STX3 (syntaxin 3)
- SYK (spleen associated tyrosine kinase)
- TBK1 (TANK binding kinase 1)
- TOM1 (target of myb1 membrane trafficking protein)
- UNC45A (unc-45 myosin chaperone A)
- WNT2B (Wnt family member 2B)
